Gene set: MTA2
Species: Homo sapiens
Database: Enrichr library BioPlex 2017
Set type: proteins that physically interact with the named protein or belong to its complex
Resource: http://bioplex.hms.harvard.edu/

Genes (21):
BCL2L11, BCL2L14, CCDC69, CDK18, CGB2, CPNE5, FAM219A, GATAD2A, GATAD2B, HDAC1, IKZF1, L3MBTL2, MBD3L1, PHF20L1, RBBP7, TCF19, TRIM35, ZBED1, ZDHHC1, ZNF219, ZNF800
